viral genome replication
Canis lupus familiaris, Gene Ontology annotations

Any process involved directly in viral genome replication, including viral nucleotide metabolism.

Identifier: GO:0019079
Parent terms: is a viral process; part of viral life cycle
Aspect: biological process
Evidence codes: IEA electronic annotation

Genes annotated directly (3):
- GAS6 (growth arrest specific 6): involved in, IEA
- GRK2 (G protein-coupled receptor kinase 2): involved in, IEA
- VCP (valosin containing protein): involved in, IEA
